negative regulation of blood-brain barrier permeability
Canis lupus familiaris, Gene Ontology annotations

Any process that decreases blood-brain barrier permeability, the quality of the blood-brain barrier that allows for a controlled passage of substances (e.g. macromolecules, small molecules, ions) into and out of the brain.

Identifier: GO:1905604
Synonyms: down-regulation of BBB permeability; down-regulation of blood-brain barrier permeability; down-regulation of blood/brain barrier permeability; downregulation of BBB permeability; downregulation of blood-brain barrier permeability; downregulation of blood/brain barrier permeability
Parent terms: is a negative regulation of vascular permeability; is a regulation of blood-brain barrier permeability
Aspect: biological process
Evidence codes: IEA electronic annotation

Genes annotated directly (1):
- SH3GL2 (SH3 domain containing GRB2 like 2, endophilin A1): involved in, IEA
